# JAK pathway signal transduction adaptor activity (GO:0008269)

Organism: Mus musculus
Source: miEAA, GO Annotations indirect mature

microRNAs (31):
- mmu-miR-3104-5p
- mmu-let-7c-5p
- mmu-miR-665-3p
- mmu-miR-24-3p
- mmu-miR-3082-5p
- mmu-miR-697
- mmu-let-7e-5p
- mmu-miR-350-3p
- mmu-miR-1961
- mmu-let-7b-5p
- mmu-miR-3100-5p
- mmu-miR-10a-5p
- mmu-miR-717
- mmu-miR-98-5p
- mmu-miR-3097-3p
- mmu-miR-695
- mmu-miR-329-3p
- mmu-let-7a-5p
- mmu-let-7i-5p
- mmu-miR-450b-3p
- mmu-miR-5135
- mmu-miR-10b-5p
- mmu-let-7g-5p
- mmu-miR-29a-3p
- mmu-miR-706
- mmu-let-7d-5p
- mmu-miR-202-3p
- mmu-miR-362-3p
- mmu-let-7f-5p
- mmu-miR-339-5p
- mmu-miR-1953
